Compound: desoximetasone
Species: Homo sapiens
Database: DSigDB
Evidence: ChEMBL activity

Targets (2):
- HIF1A (hypoxia inducible factor 1 subunit alpha): Potency 5.0 nM
- NFE2L2 (NFE2 like bZIP transcription factor 2): Potency 18.4 nM
